Group 2 Innate Lymphoid cell - Skin
Homo sapiens, Enrichr library HuBMAP ASCTplusB augmented 2022

Set type: marker genes of a cell type
Resource: https://hubmapconsortium.github.io/ccf-asct-reporter/

Genes (103):
ALOX5AP, AOAH, AQP3, ARHGAP9, BATF, BIN2, CCR2, CCR5, CCR8, CD2, CD200R1, CD247, CD28, CD3D, CD3E, CD40LG, CD48, CD5, CD52, CD53, CD69, CD8B, CD96, CEACAM21, CLECL1,
CST7, CTLA4, CXCR3, CXCR4, CYTIP, DOK2, DSC3, FASLG, GATA3, GIMAP4, GIMAP5, GIMAP6, GIMAP7, GMFG, GNLY, GPR171, GRAP2, GZMA, GZMB, GZMH, GZMK, HOPX, ICOS, IKZF1, IL10RA,
IL18RAP, IL2RA, IL2RG, ITGAL, JAML, KLRB1, KRT1, LCK, LCP2, LTB, NCAM1, NCF4, NKG7, P2RY10, PARVG, PDCD1, PPP1R16B, PRF1, PTPRC, PTPRCAP, RASAL3, RGS1, RP11-1094M14.8, S1PR4, SAMSN1,
SASH3, SELL, SH2D1A, SIRPG, SIT1, SKAP1, SLA, SLAMF1, SNX20, SPOCK2, TAGAP, TBX21, TIGIT, TIPE2, TMEM273, TNFSF8, TRAC, TRAT1, TRAV17, TRBC1, TRBC2, TRBV20-1, TRDC, TRGC1, TRGC2,
UBASH3A, ZAP70, ZNF831
